# CA13_179, allen brain

Organism: Homo sapiens
Source: Human Reference Atlas ASCT+B tables
Organ: allen brain
References: Siletti, Kimberly et al. 2022. "Transcriptomic diversity of cell types across the adult human brain." bioRxiv. https://doi.org/10.1101/2022.10.12.511898; https://doi.org/10.1101/2022.10.12.511898

Gene markers (3):
AC004538.3, COL24A1, COL5A2

Located in: hippocampal gyrus (formation)
